NONHSAG044100
Homo sapiens, miEAA, NPInter mature

microRNAs (20):
hsa-miR-96-5p, hsa-miR-205-5p, hsa-miR-520f-3p, hsa-miR-506-3p, hsa-miR-152-3p, hsa-miR-1224-3p, hsa-miR-3666, hsa-miR-106a-3p, hsa-miR-1271-3p, hsa-miR-454-3p, hsa-miR-200a-5p, hsa-miR-182-3p, hsa-miR-301b-3p, hsa-miR-212-5p, hsa-miR-141-3p, hsa-miR-340-5p, hsa-miR-106b-3p, hsa-miR-409-5p, hsa-miR-132-3p, hsa-miR-301a-3p
